Organism: Mus musculus
Source: miEAA, miRTarBase mature

microRNAs (5):
mmu-miR-466m-3p, mmu-miR-362-3p, mmu-miR-466o-3p, mmu-miR-329-3p, mmu-miR-466i-3p

microRNA set: Otog
